# PMC3245506__F6

Organism: Homo sapiens
Source: Harmonizome dataset PFOCR Pathway Figure Associations 2023
Set type: pathway

Network of differentially expressed genes in transgenics at 12 months (parametric and nonparametric approaches) (Pathway Figure Optical Character Recognition, )

Genes (25):
AKAP13, APC, APP, CCNA2, CCNE2, CCNG1, CD2, CDKN2A, CR2, FCER2, HMGA1, HMMR, KPNA3, LPP, MB, MRAS, MTPN, MYBL2, RAPGEF1, RRM2, S1PR3, ST8SIA1, TFRC, TPX2, VAV3

Study: PMC3245506
Link: https://pfocr.wikipathways.org/figures/PMC3245506__F6.html
